Organism: Homo sapiens
Source: Enrichr library Rare Diseases AutoRIF Gene Lists
Set type: genes associated with a disease
Resource: https://amp.pharm.mssm.edu/geneshot/

Genes (21):
- GAA (alpha glucosidase)
- SLC19A2 (solute carrier family 19 member 2)
- ATP2B2 (ATPase plasma membrane Ca2+ transporting 2)
- ALMS1 (ALMS1 centrosome and basal body associated protein)
- POLE (DNA polymerase epsilon, catalytic subunit)
- MT-ND1 (mitochondrially encoded NADH dehydrogenase 1)
- HMOX1 (heme oxygenase 1)
- CA2 (carbonic anhydrase 2)
- RAN (RAN, member RAS oncogene family)
- HP (haptoglobin)
- PRKN (parkin RBR E3 ubiquitin protein ligase)
- SLC29A3 (solute carrier family 29 member 3)
- MAL (mal, T cell differentiation protein (MAL blood group))
- RHO (rhodopsin)
- ATP2B4 (ATPase plasma membrane Ca2+ transporting 4)
- PTH (parathyroid hormone)
- POLG (DNA polymerase gamma, catalytic subunit)
- NOS3 (nitric oxide synthase 3)
- CBLIF (cobalamin binding intrinsic factor)
- ATP2B1 (ATPase plasma membrane Ca2+ transporting 1)
- ERG (ETS transcription factor ERG)

Gene list: Cardiomyopathy diabetes deafness
